Organism: Rattus norvegicus
Source: miEAA, miRWalk GO mature

microRNAs (8):
rno-miR-1-3p rno-miR-145-5p rno-miR-30a-5p rno-miR-30b-5p rno-miR-30c-5p rno-miR-30d-5p rno-miR-30e-5p rno-miR-9a-5p

microRNA set: GO0035035 histone acetyltransferase binding
